# Cytoplasmic microtubule

Organism: Homo sapiens
Source: Enrichr library Jensen COMPARTMENTS
Set type: proteins located in a subcellular compartment
Resource: http://compartments.jensenlab.org/

Genes (46):
BCAS3, NUMA1, CCSAP, TUBA1B, PAFAH1B1, TUBG1, SELENOS, CYP2A6, MAP9, GTSE1, TUBA1A, RAB3D, GRAMD2B, CKAP2, SNPH, RGS19, MAPRE1, ENKD1, CLMP, TRPV4, SCTR, AXIN1, KIF18B, SERP1, SS18,
HDAC6, HID1, TUBG2, SAA1, RGS20, CLASP1, CLASP2, ARL3, DCXR, CIMAP1D, TUBGCP2, SPACA9, REEP2, AXIN2, CLIP1, BIRC5, DYNLT1, BCL10, TMEM214, SRPRB, MAP10
